LINC00173 (Homo sapiens): relations recorded in curated interaction databases

LINC00173 interacts with DHX9 (IntAct/BioGRID) [PMID 30021884].